abnormal acute inflammation
Mus musculus (genes given as human orthologs), Harmonizome dataset MPO Gene-Phenotype Associations

aberrant early and often transient reaction of the microcirculation, characterized by movement of fluid and leukocytes from the blood into extravascular tissues; initiated by injury, infection, or local immune response (Mammalian Phenotype Ontology, MP_0002498)

Link: http://www.informatics.jax.org/searches/Phat.cgi?id=MP:0002498
Set type: phenotype
Association: gene-phenotype associations from phenotyping studies of knockout mice
Measurement: association by various assays depending on phenotype

Genes (273):
ADORA2B, ADORA3, AHR, ALOX5, ALOX5AP, ANXA5, APBA3, APCS, APOE, ARRB2, ASH1L, ATF2, B4GALT1, BCR, BDKRB1, BID, BIRC3, BTK, C3AR1, CASP12, CASP4, CAV1, CCKBR, CCL13, CCL17,
CCL3L3, CCL5, CCR1, CCR2, CCR4, CCR5, CCR6, CCR7, CCRL2, CD14, CD1D, CD207, CD28, CD300LF, CD40, CD44, CD74, CD81, CD83, CEBPB, CFH, CISH, CLEC4D, CLEC4E, CLIC4,
CMKLR1, CPA3, CPN1, CREB3L3, CTLA4, CXCL10, CXCL6, CYBB, CYSLTR1, CYSLTR2, DUSP1, DUSP10, ECM1, EDNRB, EEF1A2, EIF2AK2, ENPP2, EPHB6, F11R, F2, F2R, F2RL1, F3, FAS, FBN1,
FCER1A, FCER1G, FCER2, FCGR1A, FCGR2A, FCGR2B, FES, FLG, FOS, FOXP3, FPR2, FUT7, FYN, GAB2, GADD45G, GCA, GCNT1, GFI1, GGT5, GNA11, GPR34, HLA-DMA, HNRNPD, HPGDS, ICAM1,
IDO1, IDO2, IFNG, IFNGR1, IFNGR2, IGHG1, IGHM, IKBKG, IKZF3, IL10, IL12A, IL12B, IL13, IL13RA2, IL15, IL17A, IL17F, IL18, IL1B, IL1R1, IL1RN, IL20RB, IL21R, IL22, IL25,
IL27, IL3, IL33, IL34, IL4R, IL6ST, IRAK2, IRAK3, IRAK4, ITGAL, ITGB2, JUND, KCNJ8, KIT, LAPTM5, LAT2, LBP, LEP, LEPR, LGALS3BP, LIF, LILRB4, LITAF, LPAR2, LTA,
LTA4H, LTB4R, LTB4R2, LTC4S, LY96, MAP3K8, MAPKAPK2, MEFV, MERTK, MIF, MILR1, MIR223, MME, MMP19, MMP3, MMP9, MS4A2, MST1R, NCF1, NCOA3, NFE2L2, NFKBIB, NFKBID, NLRC3, NLRP10,
NLRP12, NLRP3, NLRX1, NOD2, NOS2, NPY1R, NR1H3, NSMAF, NTAN1, ORAI1, OTC, PARG, PARP1, PCSK1, PELI1, PGF, PIAS1, PILRA, PIP5K1B, PLA2G2D, PLA2G3, PLA2G4A, PLA2G5, PLA2R1, PPIA,
PRKCD, PTAFR, PTGDR, PTGDR2, PTGDS, PTGER1, PTGER3, PTGER4, PTGES, PTGES2, PTGIR, PTGS1, PTGS2, PTK2B, PTPRC, PYCARD, RAG2, RCAN1, RELB, RGS13, RGS3, RHOH, S100A9, S1PR3, SELE,
SELL, SELP, SEMA4A, SERPINA6, SERPINB4, SERPINE1, SIGIRR, SLPI, SPHK1, SPP1, SRXN1, SSTR4, STAT1, STAT3, STAT6, STIM1, STIP1, STXBP2, SUV39H1, TBK1, TBXA2R, TERF2IP, TGM2, THBD, TIA1,
TICAM1, TIPE2, TLR4, TNF, TNFRSF1A, TNFRSF4, TNFSF4, TRADD, TRAFD1, TREML1, TRIP10, TRPA1, TRPM4, TRPM7, TRPV1, TSC22D3, TSLP, TYROBP, UBE2N, USP18, VAMP8, VIPR2, ZC3H12A
